Organism: Danio rerio
Source: Gene Ontology annotations
Aspect: molecular function
Evidence codes: IEA electronic annotation

Genes annotated directly (1):
- gdpd1: enables, IEA

GO term: alkylglycerophosphoethanolamine phosphodiesterase activity
Catalysis of the reaction: H2O + 1-alkyl-sn-glycero-3-phosphoethanolamine = ethanolamine + 1-alkyl-sn-glycerol 3-phosphate.
Identifier: GO:0047391
Parent terms: is a phosphoric diester hydrolase activity
